GO term: omegasome
Species: Rattus norvegicus
Database: Gene Ontology annotations
Description: Omega-shaped (as in the Greek capital letter) intracellular membrane-bounded organelle enriched in phosphatidylinositol 3-phosphate and dynamically connected to the endoplasmic reticulum. Omegasomes are the first step of the formation of autophagosomes via the phagophore assembly sites.
Identifier: GO:1990462
Parent terms: is a intracellular membrane-bounded organelle; part of endomembrane system
Child terms with annotated genes: omegasome membrane (4)
Aspect: cellular component
Evidence codes: IEA electronic annotation; ISO sequence orthology

Genes annotated directly (2):
- Zfyve1 (zinc finger FYVE-type containing 1): located in, IEA; ISO
- Trim5 (tripartite motif-containing 5): located in, ISO

Further genes annotated to more specific terms (3):
- Atg14 (autophagy related 14)
- Emc6 (ER membrane protein complex subunit 6)
- Ulk1 (unc-51 like autophagy activating kinase 1)
